Organism: Rattus norvegicus
Source: Rat Genome Database disease ontology annotations
Evidence codes: ISO sequence orthology

Genes annotated directly (3):
- Casr (calcium-sensing receptor): ISO from ClinVar PMID:11807402; ISO from CTD PMID:20119591
- Gcm2 (glial cells missing transcription factor 2): ISO from ClinVar PMID:20190276
- Pth (parathyroid hormone): ISO from CTD; ISO PMID:2212001; ISO from ClinVar PMID:25741868

Disease: familial isolated hypoparathyroidism
A hypoparathyroidism characterized by by abnormal calcium metabolism causing hypocalcemia due to insufficient serum levels of bioactive parathormone (PTH), without other endocrine disorders or developmental defects.
Identifier: DOID:0111387
Synonyms: FIH
Parent terms: is a hypoparathyroidism
Child terms with annotated genes: familial isolated hypoparathyroidism 1 (2); familial isolated hypoparathyroidism 2 (1); Hypoparathyroidism, Autosomal Recessive (1)
